Organism: Homo sapiens
Source: ChEA3 tissue library, ovary
Content: genes co-expressed with the factor in samples of this tissue

Co-expressed genes (300):
SDHAP1, SSTR2, RP11-365F18.3, HAP1, KCNV1, CCR4, ZC3H11D, RP11-507M3.1, GOLGA2P9, GABPB2, RP11-24M17.5, HNRNPA1P29, RP4-566D2.1, CCT4P2, CYP4F30P, FRG2DP, CNGA2, CYSLTR1, AP000563.2, RP11-433C9.3, CTC-320C6.1, FOXP3, RP11-69H7.4, AC092570.3, UBL5P4,
WASF1P1, PGAM1P13, AC004062.2, RP11-326L9.2, AC006499.1, GOLGA2P4, RPL32P9, FRG2MP, TUBBP9, ZRSR2, CTD-2562G15.2, DNM1P51, CTD-2535P7.1, FUNDC2P4, TMEM192, ARL5AP4, C4orf36, IGHV3-60, RPL32P34, ST8SIA5, MTND5P7, ANKRD26P2, DEFB132, LRRC57, RP5-937E21.8,
VDAC1P3, NRBF2P3, MTRFR, RP11-692M12.5, KNOP1P2, AP004290.1, RP4-614C10.1, ZNF750, AC073333.1, WDPCP, SMPD4P1, KLRD1, TUBA3C, PPP1R11P1, ANKRD36P1, HMGB3P9, ADAMTSL3, FAM221B, RPL31P2, TMEM45A, XX-FW81066F1.2, AHI1, NPM1P40, MORC4, POLR1HASP,
GLULP6, ASB3, RP11-44M6.3, PNLIPRP1, RP11-460B17.1, CLN5, BTBD6P1, ZNF26, ZBTB8A, GNRHR2, RP11-543B16.2, YPEL5P1, SC22CB-1E7.1, SIRPAP1, ACTL7B, NEGR1, RP11-247I13.3, CCNB2P1, AC011290.5, CLN8, TOGARAM2, ZNF141, PRSS48, MEFV, TRIM72,
MAB21L3, KCTD10P1, TMEM212, PHF5AP1, MYLK3, TRIM73, POU2AF1, RP11-111M22.2, TSPAN10, GABRA6, FAM228B, TCAF2, NUPR1, GPM6A, HNRNPA1P54, SAG, ZNF382, ZNF844, ASTN2, NOPCHAP1, RP1-296G17.3, AP000357.4, NANOG, ZNF66, OPHN1,
FAM221A, HELB, CFAP69, PLA2G4C, RP11-124L9.2, FGF20, RPAP2, CCDC122, RP13-395E19.4, ZNF397, RP11-635N19.2, PEX26, NMNAT1, RAD51D, NDUFV3, LRTOMT, AC069542.1, ENPP7P2, REXO1L1P, FSIP2, KRTDAP, PCDHB1, LYRM7, HTR3B, LL22NC03-24A12.9,
RP11-121C6.4, SLC35E3, SLC4A1APP1, DPPA4, FAM9C, MDM4, SFTPB, RP11-65J3.6, FAM241A, UGT2A1, ATXN3, WASHC2FP, CACNA1A, ABHD18, ABCC9, IGHVII-20-3, LRMDA, ZNF101, IGHV3OR16-10, TRMT9B, CFAP54, MIPOL1, DUXA, ATAD3C, FAM47E,
ZNF37BP, HEMK1, ALG14, ZNF549, CH17-60O17.11, IGHVII-44-2D, MPV17L, IGLV1-36, ZNF554, RP11-536C10.3, ARRDC5, VSIG8, NUTM2B, TBC1D8B, CCDC125, FUT2, RP11-15E1.4, ZNF587, SLC38A6, AC009299.4, TRAF3IP3, CYP27C1, SULT1B1, RP11-403E24.1, C17orf75,
BLOC1S6, TMEM78, PCDHA4, TAF8, ZBTB25, PDE6A, ZNF674, NDE1P2, YIPF4, TRIOBP, FRK, AL023806.1, BORCS8, ZNF506, GFOD2, AGO3, BTBD19, CTD-2026D20.3, NMD3P2, HLA-DQA1, LCTL, KPNA5, EFHD2, CYB5R5, ZNF670-ZNF695,
TLK2, GDPGP1, ZNF43, NXF3, NEDD4, LSAMP, BCAS4, HHLA2, GPATCH2, KLLN, AL691477.1, AC092933.4, ZNF788P, AC006026.1, NFXL1, CTD-2206N4.4, L2HGDH, TCTN1, ZNF557, SEPTIN14, DZANK1, NBPF3, AC110926.4, RP11-613E4.4, AL353898.1,
CCDC180, LINC00431, MTND4P4, FTO, CYP3A5, KCNB1, RP11-447L10.1, FBXW12, MRPS17P1, TSGA10, ZNF791, KCNK6, SHISA6, VMAC, SCGB3A2, RPSAP69, PGM5P2, RHBG, KB-1980E6.2, ASPA, STARD8, TYR, TEX9, SPATA33, HINFP,
ZNF436, DDHD1, METTL2B, RP11-720N19.1, RPEP4, DAPK2, PPP1R2C, RASEF, LOC100421166, THAP6, KIAA1328, KIAA2012, PGBD4, STK33, TINCR, RP11-1H8.4, RP11-834C11.7, ZNF302, ZNF445, ACTR3BP2, ZNF584, CA5A, TMEM213, EPB41L4A, ZNF471

Transcription factor: ZNF419 (zinc finger protein 419)
